# mammary gland fat development

Organism: Mus musculus
Source: Gene Ontology annotations
Aspect: biological process
Evidence codes: IMP mutant phenotype

The progression of the mammary gland fat over time, from its formation to the mature structure. The mammary fat is an adipose structure in the gland that is invaded by the mammary ducts.

Genes annotated directly (1):
- Csf1 (colony stimulating factor 1 (macrophage)): acts upstream of or within, IMP (results in development of mammary gland) PMID:10804170; IMP (results in development of fat pad) PMID:10804170

Identifier: GO:0060611
Parent terms: is a adipose tissue development; part of mammary gland development
